Biogenic Amine Synthesis
Homo sapiens, miEAA, miRPathDB WikiPathways mature

microRNAs (1):
hsa-miR-5000-5p
